negative regulation of translation
Dictyostelium discoideum, Gene Ontology annotations

Any process that stops, prevents, or reduces the frequency, rate or extent of the chemical reactions and pathways resulting in the formation of proteins by the translation of mRNA or circRNA.

Identifier: GO:0017148
Synonyms: down regulation of protein biosynthetic process; down-regulation of protein biosynthetic process; downregulation of protein biosynthetic process; negative regulation of protein anabolism; negative regulation of protein biosynthesis; negative regulation of protein biosynthetic process
Parent terms: is a regulation of translation; is a negative regulation of gene expression; is a negative regulation of protein metabolic process
Regulates: negatively regulates translation
Child terms with annotated genes: negative regulation of translational elongation (5); negative regulation of translational initiation (7)
Aspect: biological process
Evidence codes: IBA biological aspect of ancestor; IEA electronic annotation; IMP mutant phenotype

Genes annotated directly (2):
- DG1040 (hypothetical protein): involved in, IEA
- pufA (RNA binding protein): acts upstream of or within, IMP (has input pkaC) PMID:10375515

Genes annotated directly: involved in, IBA (7):
DDB_G0268244, DDB_G0274959, DDB_G0277761, DDB_G0281363, DDB_G0292914, ddx6, rpl13a

Further genes annotated to more specific terms (12):
- abcF3 (ABC transporter-related protein)
- DDB_G0279309 (hypothetical protein)
- DDB_G0283065 (PEK family protein kinase)
- DDB_G0284475 (hypothetical protein)
- DDB_G0285529 (hypothetical protein)
- DDB_G0285531 (hypothetical protein)
- febA (hypothetical protein)
- gpbB (hypothetical protein)
- ifkA (GCN2 subfamily protein kinase)
- ifkB (GCN2 subfamily protein kinase)
- ifkC (GCN2 subfamily protein kinase)
- srp9 (signal recognition particle 9 kDa subunit)
